Organism: Caenorhabditis elegans
Source: Alliance of Genome Resources disease annotations
Further genes annotated only to more specific terms: 898
Evidence codes: IEA electronic annotation

Associated genes (45):
- apx-1 (Anterior pharynx in excess protein 1;Delta-like protein;EGF-like domain-containing protein): implicated via orthology, IEA based on Delta (Dme)
- fat-7 (Delta(9)-fatty-acid desaturase fat-7): implicated via orthology, IEA based on Scd (Rno)
- syx-7 (t-SNARE coiled-coil homology domain-containing protein): implicated via orthology, IEA based on Syx7 (Dme)
- rab-5 (small monomeric GTPase): implicated via orthology, IEA based on Rab5 (Dme)
- bir-2 (Baculoviral IAP repeat-containing protein bir-2): implicated via orthology, IEA based on Diap1 (Dme)
- wts-1 (Serine/threonine-protein kinase WARTS homolog): implicated via orthology, IEA based on wts (Dme)
- slc-30A5 (Proton-coupled zinc antiporter SLC30A5): implicated via orthology, IEA based on ZnT86D (Dme)
- tsg-101 (Tumor susceptibility gene 101 protein): implicated via orthology, IEA based on TSG101 (Dme)
- mek-1 (Dual specificity mitogen-activated protein kinase kinase mek-1): implicated via orthology, IEA based on hep (Dme)
- lin-45 (Raf homolog serine/threonine-protein kinase): implicated via orthology, IEA based on Raf (Dme)
- lin-12 (lin-12/Notch intracellular domain): implicated via orthology, IEA based on N (Dme)
- T24D5.4 (non-specific serine/threonine protein kinase): implicated via orthology, IEA based on wts (Dme)
- fat-5 (Delta(9)-fatty-acid desaturase fat-5): implicated via orthology, IEA based on Scd (Rno)
- cst-2 (Serine/threonine-protein kinase cst-1): implicated via orthology, IEA based on hpo (Dme)
- akt-1 (Serine/threonine-protein kinase akt-1): implicated via orthology, IEA based on Akt (Dme)
- src-1 (Tyrosine protein-kinase src-1): implicated via orthology, IEA based on Src64B (Dme)
- ras-1 (R-RAS related): implicated via orthology, IEA based on Ras64B (Dme)
- mef-2 (MEF2 transcription factor homolog): implicated via orthology, IEA based on Mef2 (Dme)
- dlg-1 (Disks large homolog 1): implicated via orthology, IEA based on dlg1 (Dme)
- let-23 (Receptor tyrosine-protein kinase let-23;receptor protein-tyrosine kinase): implicated via orthology, IEA based on Egfr (Dme)
- lgl-1 (Lethal giant larvae homologue 2 domain-containing protein): implicated via orthology, IEA based on l(2)gl (Dme)
- ver-1 (Protein ver-1): implicated via orthology, IEA based on Pvr (Dme)
- glp-1 (glp-1/Notch intracellular domain): implicated via orthology, IEA based on N (Dme)
- mig-15 (Serine/threonine-protein kinase mig-15): implicated via orthology, IEA based on msn (Dme)
- let-504 (NF-kappa-B-activating protein C-terminal domain-containing protein): implicated via orthology, IEA based on Nkap (Dme)
- rpl-14 (Large ribosomal subunit protein eL14): implicated via orthology, IEA based on RpL14 (Dme)
- pkc-3 (Protein kinase C-like 3): implicated via orthology, IEA based on Prkcz (Rno), aPKC (Dme)
- par-4 (Serine/threonine-protein kinase par-4): implicated via orthology, IEA based on Lkb1 (Dme)
- ctns-1 (Cystinosin homolog): implicated via orthology, IEA based on ERS1 (Sce)
- snai-1 (C2H2-type domain-containing protein): implicated via orthology, IEA based on sna (Dme)
- ver-3 (Tyrosine-protein kinase receptor ver-3): implicated via orthology, IEA based on Pvr (Dme)
- csk-1 (Serine-threonine/tyrosine-protein kinase catalytic domain-containing protein;Tyrosine-protein kinase csk-1): implicated via orthology, IEA based on Csk (Dme)
- ver-4 (Tyrosine-protein kinase receptor ver-4): implicated via orthology, IEA based on Pvr (Dme)
- hmp-2 (Armadillo/beta-catenin-like repeat protein;Beta-catenin-like protein hmp-2): implicated via orthology, IEA based on arm (Dme)
- vps-25 (Vacuolar protein-sorting-associated protein 25): implicated via orthology, IEA based on Vps25 (Dme)
- ing-3 (Inhibitor of growth protein): implicated via orthology, IEA based on CG7379 (Dme)
- let-413 (PDZ domain-containing protein;Protein Scribble homolog let-413): implicated via orthology, IEA based on scrib (Dme)
- cst-1 (Serine/threonine-protein kinase cst-1 37kDa subunit): implicated via orthology, IEA based on hpo (Dme)
- sem-4 (Spalt-like protein sem-4): implicated via orthology, IEA based on SALL4 (Hsa), salm (Dme), salr (Dme)
- let-60 (Ras protein let-60): implicated via orthology, IEA based on Ras85D (Dme)
- daf-2 (Insulin-like receptor subunit beta;Protein kinase domain-containing protein;receptor protein-tyrosine kinase): implicated via orthology, IEA based on InR (Dme)
- fat-6 (Delta(9)-fatty-acid desaturase fat-6): implicated via orthology, IEA based on Scd (Rno)
- pik-1 (Pelle-like serine/threonine-protein kinase pik-1): implicated via orthology, IEA based on IRAK3 (Hsa)
- akt-2 (Serine/threonine-protein kinase akt-2): implicated via orthology, IEA based on Akt (Dme)
- yap-1 (Yes-associated protein homolog 1): implicated via orthology, IEA based on yki (Dme)

Disease: carcinoma
A cell type cancer that has material basis in abnormally proliferating cells derives from epithelial cells.
Identifier: DOID:305
Synonyms: anaplastic carcinoma; anaplastic carcinomas; Carcinomas; Carcinomatoses; Carcinomatosis; epithelial cancer
Parent terms: is a cell type cancer; is a Glandular and Epithelial Neoplasms
Child terms with annotated genes: small cell carcinoma (51); salivary gland carcinoma (6); colorectal carcinoma (147); adenoid cystic carcinoma (13); prostate carcinoma (120); esophageal carcinoma (153); vulva carcinoma (6); colon carcinoma (67); parathyroid carcinoma (1); head and neck carcinoma (76); squamous cell carcinoma (301); neuroendocrine carcinoma (41); ovary epithelial cancer (64); glottis carcinoma (1); laryngeal carcinoma (21); transitional cell carcinoma (63); endometrial carcinoma (67); cervix carcinoma (25); adenocarcinoma (682); papillary carcinoma (3); embryonal carcinoma (6); skin carcinoma (24); breast carcinoma (151); bronchus carcinoma (326); lung carcinoma (337); thyroid gland carcinoma (52); ovarian carcinoma (38); bladder carcinoma (9); sarcomatoid carcinoma (5); renal carcinoma (143); large cell carcinoma (10); bile duct carcinoma (90); pancreatic carcinoma (102); small intestine carcinoma (3); nasal cavity carcinoma (1); gallbladder carcinoma (16); stomach carcinoma (64); malignant cystadenoma (9); liver carcinoma (379); in situ carcinoma (109); nasopharynx carcinoma (95)
